NOVARTIS P-38 INHIBITOR
Homo sapiens, Probes & Drugs

Targets (7):
- MAPK11 (mitogen-activated protein kinase 11): biochemical pActivity 5.62
- ABL1 (ABL proto-oncogene 1, non-receptor tyrosine kinase): biochemical pActivity 4.06
- PRKCA (protein kinase C alpha): biochemical pActivity 4.29
- EGFR (epidermal growth factor receptor): biochemical pActivity 6.1
- MAPK9 (mitogen-activated protein kinase 9): biochemical pActivity 5.09
- MAPK14 (mitogen-activated protein kinase 14): biochemical pActivity 6.46
- SRC (SRC proto-oncogene, non-receptor tyrosine kinase): biochemical pActivity 4.64
